# chromosome condensation (GO:0030261)

Organism: Caenorhabditis elegans
Source: WormEnrichr library GO Biological Process AutoRIF
Set type: genes linked to the term through PubMed papers that mention both

Genes (42):
- air-2 (Aurora/IPL1-related protein kinase 2)
- akir-1 (Akirin)
- cdc-48.1 (Transitional endoplasmic reticulum ATPase homolog 1)
- cdc-48.2 (Transitional endoplasmic reticulum ATPase homolog 2)
- cdk-1 (Cyclin-dependent kinase 1)
- ced-9 (Apoptosis regulator ced-9)
- cki-1 (Cyclin-dependent kinase inhibitor 1)
- cki-2 (Cyclin-dependent kinase inhibitor domain-containing protein)
- coh-1 (Rad21/Rec8-like protein C-terminal eukaryotic domain-containing protein;Rad21_Rec8 domain-containing protein)
- coh-3 (Rad21/Rec8-like protein C-terminal eukaryotic domain-containing protein)
- cul-2 (Cullin-2)
- cyb-3 (G2/mitotic-specific cyclin-B3)
- dpy-27 (Chromosome condensation protein dpy-27)
- elb-1 (Ubiquitin-like domain-containing protein)
- elc-1 (Elongin-C)
- emr-1 (Emerin homolog 1)
- kle-2 (Condensin-2 complex subunit kle-2)
- knl-2 (Kinetochore null protein 2)
- lem-2 (LEM protein 2)
- lem-3 (Ankyrin repeat and LEM domain-containing protein 1 homolog)
- lig-4 (DNA ligase IV)
- lmn-1 (Lamin-1)
- mdf-2 (HORMA domain-containing protein;Mitotic spindle assembly checkpoint protein MAD2A)
- mdh-1 (Malate dehydrogenase, cytoplasmic)
- mel-28 (Protein mel-28)
- mix-1 (Mitotic chromosome and X-chromosome-associated protein mix-1)
- prom-1 (FBXO47 ARM repeats region domain-containing protein)
- ran-1 (GTP-binding nuclear protein ran-1)
- rbx-1 (RING-box protein 1)
- rec-8 (Meiotic recombination protein rec-8)
- san-1 (BUB1 N-terminal domain-containing protein)
- scc-1 (Sister chromatid cohesion protein 1)
- scc-3 (Cohesin subunit scc-3)
- sep-1 (Separin homolog sep-1)
- set-1 (Histone-lysine N-methyltransferase set-1;SET domain-containing protein)
- set-4 (Histone-lysine N-methyltransferase Suv4-20)
- sir-2.1 (NAD-dependent protein deacetylase sir-2.1)
- smc-3 (Structural maintenance of chromosomes protein 3)
- smc-4 (Structural maintenance of chromosomes protein 4)
- tlk-1 (Protein kinase domain-containing protein;Serine/threonine-protein kinase tousled-like 1)
- wah-1 (Pyr_redox_2 domain-containing protein)
- xol-1 (XO lethal protein 1)
